Organism: Drosophila melanogaster
Source: FlyBase phenotype annotations (phenotypic class, or the anatomical structure affected)

Genes whose perturbation gives this phenotype (3):
- en (engrailed): en<αTub84B.PZ> PMID:9799432
- hh (hedgehog): hh<αTub84B.PB> PMID:9799432; hh<lacZ> PMID:9799432; hh<4> PMID:9799432
- wg (wingless): wg<Act5C.PS> PMID:9799432

Further genes annotated to more specific terms (3):
- bi (bifid)
- dac (dachshund)
- smo (smoothened)

Phenotype: male terminalia sensillum
Any sensillum (FBbt:00007152) that is part of some male terminalia (FBbt:00004835).
Identifier: FBbt:00004469
Parent terms: is a adult abdominal sensillum; is a male-specific anatomical entity; part of male terminalia
Child terms with annotated genes: surstylar tooth (1); surstylar long bristle (2); hypandrial bristle (3)
